microRNA set: Snph
Species: Mus musculus
Database: miEAA, miRTarBase mature

microRNAs (3):
mmu-miR-541-5p mmu-miR-7b-5p mmu-miR-9-5p
